Organism: Homo sapiens
Source: Harmonizome dataset GAD Gene-Disease Associations
Set type: disease
Association: gene-disease associations curated from genetic association studies
Measurement: genetic association by data aggregation from genome-wide association and other genetic association studies

Genes (7):
- IFNG (interferon gamma)
- IL10 (interleukin 10)
- IL1B (interleukin 1 beta)
- IL1RN (interleukin 1 receptor antagonist)
- IL2 (interleukin 2)
- IL4 (interleukin 4)
- IL6 (interleukin 6)

Gene set: hepatitis c; longevity
disease cluster belonging to disease group infection (Genetic Association Database)
